Cbf1-Met4-Met28 complex
Candida albicans SC5314, Gene Ontology annotations

A heteromeric complex consisting of Cbf1 and basic leucine zipper (bZIP) containing transcriptional activators, Met4 and Met28, that forms over the sequence TCACGTG in the upstream activating sequence (UAS) of genes involved in sulfur amino acid metabolism, resulting in their transcriptional activation.

Identifier: GO:0089713
Parent terms: is a transcription regulator complex
Aspect: cellular component
Evidence codes: IBA biological aspect of ancestor

Genes annotated directly (2):
- MET28 (Met28p): part of, IBA
- MET4 (Met4p): part of, IBA
